Organism: Danio rerio
Source: Gene Ontology annotations
Aspect: biological process
Evidence codes: IEA electronic annotation; IMP mutant phenotype

Genes annotated directly (1):
- rnf207b (ring finger protein 207b): involved in, IMP PMID:25281747; IEA

GO term: positive regulation of membrane repolarization during ventricular cardiac muscle cell action potential
Any process that activates or increases the frequency, rate or extent of membrane repolarization during ventricular cardiac muscle cell action potential.
Identifier: GO:1905026
Synonyms: up regulation of membrane repolarization during ventricular cardiac muscle cell action potential; up-regulation of membrane repolarization during ventricular cardiac muscle cell action potential; upregulation of membrane repolarization during ventricular cardiac muscle cell action potential
Parent terms: is a regulation of membrane repolarization during ventricular cardiac muscle cell action potential; is a positive regulation of membrane repolarization during cardiac muscle cell action potential
Regulates: positively regulates membrane repolarization during ventricular cardiac muscle cell action potential
